Organism: Homo sapiens
Source: Harmonizome dataset DisGeNET Gene-Disease Associations
Set type: disease
Association: gene-disease associations curated from genetic association studies
Measurement: genetic association by data aggregation from genome-wide association and other genetic association studies

Genes (7):
- TUT4 (terminal uridylyl transferase 4)
- GPC3 (glypican 3)
- DIS3 (DIS3 exosome endoribonuclease and 3'-5' exoribonuclease)
- DNMT3B (DNA methyltransferase 3 beta)
- GPC4 (glypican 4)
- TUT7 (terminal uridylyl transferase 7)
- DIS3L2 (DIS3 like 3'-5' exoribonuclease 2)

Gene set: Nephroblastomatosis, Fetal Ascites, Macrosomia And Wilms Tumor
Link: https://www.disgenet.org/browser/0/1/0/C0796113
